Organism: Homo sapiens
Source: Harmonizome dataset ChEA Transcription Factor Targets
Set type: transcription factor
Association: target gene-transcription factor associations from low-throughput or high-throughput transcription factor functional studies
Measurement: association by data aggregation

Genes (883):
ABCC8, ABLIM1, ABTB2, ACAP1, ACE, ACP2, ACSF3, ACTG1, ACYP1, ADAM15, ADAMTS10, ADGRB1, ADGRG5, ADSS1, AGBL1, AHNAK, AKAP8L, AKR1A1, AKR1E2, ALG8, ALKBH3, ALKBH5, ALPG, ALX4, AMH,
AMPD2, AMPD3, ANKRD34A, ANO4, ANOS1, ANPEP, AOPEP, APBA1, APOL1, ARFIP1, ARHGAP45, ARHGAP8, ARK2C, ARK2N, ARL6IP4, ARMC8, ARPC3, ARPC4, ARRB1, ARRDC1, ASB11, ASPH, ASPHD2, ATG7, ATP13A2,
ATP1A3, ATP1B3, ATP2B3, ATP6V0B, ATP8A1, ATP8B2, ATRN, ATXN2L, AXIN2, B3GAT1, BABAM2, BAIAP2L1, BARX2, BATF, BCAN, BCL2L12, BCL6, BCL6B, BEGAIN, BEST2, BIRC3, BIVM, BLCAP, BLOC1S5, BMP1,
BNIP1, BOC, BOLL, BPIFC, BRD4, BRMS1, BSN, BTK, C10orf90, C14orf180, C3orf70, C5AR2, CA10, CABS1, CACNG7, CAMKV, CARMIL2, CASS4, CBFA2T3, CBY2, CCDC102A, CCDC107, CCDC184, CCDC197, CCL14,
CCL17, CCL5, CCL7, CCND1, CCSER2, CD248, CD300LF, CD4, CD47, CD6, CD82, CD83, CDK16, CDK2AP1, CDK4, CDKAL1, CDKN2D, CDRT4, CDSN, CDYL2, CELF4, CELF6, CELSR3, CENPM, CEP120,
CEP152, CEP83, CFAP20DC, CFAP47, CFAP53, CFTR, CGGBP1, CHERP, CHODL, CHRM1, CIB2, CIB4, CIC, CLCNKA, CLK2, CLPSL2, CLSTN3, CNOT3, CNR2, CNTN1, CNTNAP2, COL25A1, COL7A1, COPZ2, CORT,
CRABP2, CREB5, CRHR2, CRLF1, CRMA, CRMP1, CRYBA1, CSF2RB, CSF3, CSNK1D, CSNK1G1, CSNK1G2-AS1, CSRNP3, CST11, CST2, CTDSP2, CTDSPL, CTR9, CUEDC1, CXCL14, CXCL3, CYB561, CYFIP1, CYGB, CYP26B1,
CYP46A1, CYP7B1, CYP8B1, CZIB, DAGLA, DEFA6, DEFB123, DENND2B, DES, DGKZ, DHRS13, DHRS3, DKK4, DLG3, DLGAP1, DLX4, DMAC2, DMC1, DMD, DNAAF2, DNAJC1, DNAJC5B, DNTT, DOC2A, DOK6,
DPYS, DRC4, DRC7, DROSHA, DSCR4, DUOXA2, DUS1L, DUSP10, DUSP14, DYNLT2B, DYRK2, DZIP1L, E4F1, ECHS1, EDC4, EDIL3, EEF1A2, EGR2, EGR4, ELAVL4, ELF4, EMD, EN1, ENO2, ENOX2,
EPB41L1, EPHA1, EPN1, ERF, ERICH1, ETF1, EVC2, EXOC4, EXOG, F7, FADS1, FAM151A, FAM222A, FANCG, FAP, FBXL12, FBXO27, FBXO31, FBXO44, FCGBP, FCHO1, FCHSD2, FCN1, FGF19, FGF9,
FGFR4, FHDC1, FJX1, FKBP10, FLI1, FOS, FOXF1, FOXK2, FOXL2, FRMD3, FSCN2, FTL, FUZ, FZR1, GABRB2, GADD45GIP1, GAP43, GAS6, GATA2, GATD1, GDF5, GFRA1, GFRA3, GGN, GHDC,
GIT1, GK5, GLCCI1, GLIPR1, GLT8D2, GNAS, GNB1, GNB2, GOLGA7, GOT2, GPAM, GPR15LG, GPR162, GPR173, GPR6, GPR68, GPR82, GPR85, GPRC5C, GPRIN1, GPS1, GPSM1, GPT2, GPX7, GRAMD1A,
GRAMD4, GRHL2, GRIA4, GRIK5, GRIN2B, GRIPAP1, GRM4, GSKIP, GSPT1, GTF2E2, GUCA1C, HAMP, HBB, HCAR3, HCN2, HDAC6, HDHD5, HINT3, HIPK4, HNF4A, HOOK2, HOXA1, HOXA3, HOXC9, HOXD8,
HOXD9, HPCAL1, HS3ST5, HSD17B4, IBA57, ICAM3, IFT88, IGF2BP2, IGFBP5, IKZF3, IL32, INA, INF2, INHBC, INSIG2, IPO13, IQSEC1, IRF7, IRF9, IRX3, IRX4, ISL2, ISLR, ITGB8, ITPK1,
JARID2, JDP2, JTB, JUN, JUP, KANK2, KANK3, KCNF1, KCNIP3, KCNIP4, KCNJ11, KCNJ12, KCNJ4, KCNJ5, KCNK13, KCNK2, KCNN3, KCNN4, KCNS1, KDELR1, KDM2A, KDM3B, KIAA0232, KIAA0513, KIAA0753,
KIAA0825, KIF2B, KIFC3, KLC3, KLF3, KLF9, KLK10, KLK6, KMT5C, KNG1, KNSTRN, KRT18, KRT28, KRT81, KRTAP4-4, LAMA3, LAMTOR1, LAS1L, LCN9, LCP1, LDB3, LDLRAD2, LDLRAD3, LGALS1, LHX4,
LHX6, LIG1, LIN28A, LKAAEAR1, LMNB1, LRFN2, LRFN5, LRG1, LRP5L, LRRC75A, LRRFIP1, LSS, LTA, LYPD3, LZTS2, MAB21L1, MACROD1, MAFA, MAFB, MAFK, MAG, MAGEF1, MAGEH1, MAGI2, MALT1,
MAP2K7, MAP3K3, MAP3K5, MAPK15, MAPT, MAS1L, MBNL1, MCTP2, MEAF6, MECP2, MED12L, MED31, MEGF10, MEI1, MEIS2, MEX3B, MFAP2, MFAP5, MGAM, MIA, MIR1-1HG, MIR646HG, MITF, MKNK2, MLXIP,
MMP11, MOB3A, MRC2, MRPS17, MRPS35, MSLN, MTTP, MUM1, MXI1, MYC, MYF6, MYO18A, MYOD1, MYT1L, NACC1, NCAN, NDE1, NDEL1, NDRG1, NDRG4, NDUFV1, NEGR1, NELFB, NFATC3, NFATC4,
NFYC, NHLH1, NHSL2, NINJ1, NKX6-3, NLRP1, NLRP12, NOS1, NOXO1, NPFF, NPHS1, NPR1, NPY2R, NQO1, NR1D1, NR1H4, NR2C2AP, NRN1, NRTN, NRXN2, NSUN2, NT5DC2, NTF3, NTN1, NTRK2,
NTS, NUP107, NUP62, NXN, NXPH1, NXPH4, OAF, OCA2, OLFM2, OPN4, OR10H3, OR10J3, OR2A14, OR4K14, OR52D1, OR52E8, OR5I1, OR7A17, OR7G1, OR8U3, OSR1, P2RY10, P2RY2, P2RY8, PABIR1,
PAF1, PAIP2, PAK1IP1, PAK3, PANK1, PAQR7, PAX1, PAX5, PCDH1, PCDH11Y, PCDHB12, PCED1A, PCMTD2, PCNA, PCNP, PCNX1, PCSK2, PDCD6, PDE8A, PDP1, PEPD, PGM2L1, PHAF1, PHB1, PHETA1,
PHF20, PHF21B, PHF8, PHLDB1, PHYHIPL, PI4KB, PIK3C3, PIP, PIP5K1B, PIP5KL1, PIPOX, PITHD1, PKP3, PLA2G2A, PLA2G4D, PLA2G4E, PLA2G4F, PLAC9, PLCG2, PLEC, PLEK2, PLEKHA7, PLEKHG2, PLOD2, PNLIPRP2,
PNMA1, PNMA5, PNO1, PNPLA2, PODXL2, POLI, POLL, PON2, PON3, POU4F3, POU5F1, PPCDC, PPFIA3, PPL, PPP1R14A, PPP1R1B, PPP1R21, PPP1R9B, PPP6R1, PRDM12, PRICKLE3, PRKAG2, PRKD2, PRMT1, PRMT2IP,
PRMT3, PRODH, PRRT1, PRSS8, PSKH1, PTBP2, PTCHD1, PTGFR, PTGR1, PTK7, PTPN21, PTPRN2, PTTG1, PXMP4, PYCARD, PYGL, QRFP, RAB1B, RAB35, RAB40AL, RAB4B, RAB9A, RABGGTA, RABL3, RAD51B,
RALBP1, RAMP1, RAMP3, RARA, RARB, RARG, RASA3, RASGRF1, RB1, RBBP8NL, RBFA, RBL2, RBM10, RBM11, RBM15B, RBMS3, RBMY1J, RBX1, RCOR1, RCVRN, REEP4, RELT, REV3L, RFLNA, RFX1,
RFXANK, RGL2, RGS1, RGS12, RGS3, RHBDD2, RHOBTB2, RHOT2, RHOXF1, RIF1, RIT2, RNASE1, RNASE6, RNF5, RNPC3, ROBO3, ROGDI, RORA, RPA2, RPS6KA3, RRAGD, RRM2, RRP1, RYR1, SAAL1,
SACK1D, SAMD4A, SAP30BP, SAPCD2, SC5D, SCAND3, SCD, SCYL2, SDC3, SDF2L1, SELE, SEMA4F, SEPTIN4, SEPTIN5, SEPTIN6, SERINC2, SERPINA12, SERPINB7, SFR1, SGO1, SIN3A, SIRT2, SIRT4, SLC10A7, SLC11A1,
SLC11A2, SLC12A5, SLC17A2, SLC1A4, SLC22A3, SLC35B1, SLC35G2, SLC36A3, SLC4A1, SLC4A11, SLC6A12, SLC6A9, SLC7A11, SLC7A6, SLC8A3, SLC9A3, SLCO2B1, SLF2, SLITRK4, SMARCA1, SMARCA2, SMARCE1, SMO, SMPX, SNAP25,
SNAPC2, SNORC, SNX2, SOCS3, SOCS6, SORBS3, SORCS3, SOX12, SOX18, SPAG7, SPATA2L, SPATA31E1, SPATC1L, SPIN3, SPOP, SPRR2D, SPRR2F, SPRYD7, SPTB, SSTR5, ST8SIA2, STAC3, STAT1, STAT3, STAT5B,
STN1, STUB1, SUPT5H, SWSAP1, SYNGR2, SYT8, TACC1, TAF15, TANC1, TANGO2, TBKBP1, TBX10, TBX19, TBX21, TBX3, TBXA2R, TBXT, TCEAL6, TCF4, TCL6, TCP10L, TECTA, TECTB, TEKT1, TENT4A,
TERF2, TEX29, TFAP2B, TFRC, THEM4, THNSL2, THRA, TIAM2, TIMP3, TKFC, TKT, TLDC2, TLE1, TLE3, TLR4, TM7SF2, TMCC2, TMEFF1, TMEM115, TMEM121, TMEM178A, TMEM204, TMEM59L, TMEM62, TMEM69,
TMEM74B, TMEM98, TNFAIP8, TNFRSF11B, TNFRSF6B, TNFSF13, TNK1, TNNI1, TOP2B, TOR4A, TPI1, TRIB3, TRPV6, TSC22D3, TSPAN7, TSPYL2, TSTD2, TTPA, TULP1, TXNDC5, TXNIP, TYRP1, UBALD2, UBASH3B, UBE2E2,
UBE2G2, UBE2I, UBE2J2, UBE2Z, UFM1, UGT2B7, UNKL, USF2, USP26, USP50, UTF1, UTS2R, UTY, UVRAG, VANGL1, VGF, VLDLR, VPS35L, VSIG2, VWCE, WDR12, WDR26, WNT10A, WNT3, WNT3A,
XAGE5, XRN2, YPEL4, YWHAH, ZBED4, ZBTB18, ZC3H7A, ZDHHC9, ZEB2, ZMIZ2, ZMYM3, ZNF10, ZNF197, ZNF248, ZNF260, ZNF263, ZNF264, ZNF326, ZNF391, ZNF407, ZNF415, ZNF471, ZNF497, ZNF529, ZNF532,
ZNF546, ZNF606, ZNF652, ZNF664, ZNF71, ZNF749, ZNF827, ZNFX1

Gene set: DNAJC2
DnaJ (Hsp40) homolog, subfamily C, member 2. This gene is a member of the M-phase phosphoprotein (MPP) family. The gene encodes a phosphoprotein with a J domain and a Myb DNA-binding domain which localizes to both the nucleus and the cytosol. The protein is capable of forming a heterodimeric complex that associates with ribosomes, acting as a molecular chaperone for nascent polypeptide chains as they exit the ribosome. This protein was identified as a leukemia-associated antigen and expression of the gene is upregulated in leukemic blasts. Also, chromosomal aberrations involving this gene are associated with primary head and neck squamous cell tumors. This gene has a pseudogene on chromosome 6. Alternatively spliced variants which encode different protein isoforms have been described. [provided by RefSeq, Jul 2008] (NCBI Entrez Gene Database, 27000)
Link: http://www.ncbi.nlm.nih.gov/gene/27000
